cellular response to toxic substance
Rattus norvegicus, Gene Ontology annotations

Any process that results in a change in state or activity of a cell (in terms of movement, secretion, enzyme production, gene expression, etc.) as a result of a toxic stimulus.

Identifier: GO:0097237
Parent terms: is a response to toxic substance; is a cellular response to chemical stimulus
Child terms with annotated genes: cellular response to mycotoxin (3); cellular detoxification (124)
Aspect: biological process
Evidence codes: IDA direct assay; IEA electronic annotation; IEP expression pattern; IMP mutant phenotype; ISO sequence orthology; ISS sequence or structural similarity

Genes annotated directly (17):
- Abtb2 (ankyrin repeat and BTB domain containing 2): acts upstream of or within, ISO
- Ahr (aryl hydrocarbon receptor): involved in, IMP PMID:31746392
- Cdh13 (cadherin 13): involved in, IEP PMID:12559965
- Cyp1b1 (cytochrome P450, family 1, subfamily b, polypeptide 1): involved in, IMP PMID:31746392
- Ednra (endothelin receptor type A): involved in, ISO
- Fis1 (fission, mitochondrial 1): involved in, IEP PMID:26732598
- Gfer (growth factor, augmenter of liver regeneration): involved in, IEP PMID:23073658
- Hif1a (hypoxia inducible factor 1 subunit alpha): involved in, IEP PMID:21854848
- Kcnc2 (potassium voltage-gated channel subfamily C member 2): involved in, IMP PMID:16177043; IEP PMID:17855760
- Mapk1 (mitogen activated protein kinase 1): involved in, IDA PMID:12487375; IEA
- Mapk3 (mitogen activated protein kinase 3): involved in, IDA PMID:12487375; IEA
- Ogt (O-linked N-acetylglucosamine (GlcNAc) transferase): involved in, IEP PMID:12054585
- Ppp1r9a (protein phosphatase 1, regulatory subunit 9A): involved in, IDA PMID:12052877
- Prkn (parkin RBR E3 ubiquitin protein ligase): involved in, ISS; IEA; ISO
- Ptpn13 (protein tyrosine phosphatase, non-receptor type 13): involved in, IEP PMID:10022303
- Shc1 (SHC adaptor protein 1): involved in, IEP PMID:16699171
- Tnf (tumor necrosis factor): involved in, IEP PMID:9292703

Genes annotated directly: involved in, IEA; ISO (4):
Oprd1 Trpa1 Edn1 Pink1

Further genes annotated to more specific terms (127):
Abcb1a, Abcb6, Abcg2, Adh4, Adh5, Adk, Aifm2, Akr1a1, Akr1b10, Akr1b15, Aldh1a1, Aldh1b1, Aldh2, Aldh3a1, Alox5ap, Ambp, Apoa4, Apoe, Apom, Aqp8, Atp7a, Atp7b, Cat, Ccs, Cers1,
Clic1, Clic2, Clybl, Cp, Cygb, Duox2, ENSRNOG00000069013, Epx, Esd, Fabp1, Fancc, Gatd1, Gdf1, Gpx1, Gpx2, Gpx3, Gpx4, Gpx5, Gpx6, Gpx7, Gpx8, Gsr, Gsta1, Gsta2, Gsta5,
Gstk1, Gstm1, Gstm2, Gstm5, Gstm7, Gsto1, Gsto2, Gstp1, Gstt1, Gstt2, Gstt3, Gstz1, Hagh, Haghl, Hba-a1, Hba-a2, Hbb-b1, Lancl1, Lpo, Ltc4s, Mapda, Mb, Mgst1, Mgst2, Mgst3,
Mgst3l1, Mpo, Mt3, Mtarc1, Mtarc2, Nnt, Nos3, Nqo1, Nxn, Park7, Pgp, Pnkd, Prdx1, Prdx1l1, Prdx2, Prdx3, Prdx4, Prdx5, Prdx6, Prxl2a, Ptges, Ptgs1, Ptgs2, Pxdn, Rab29,
Rab40b, Rdh11, Rdh12, Selenos, Selenot, Sesn1, Sesn2, Slc11a1, Slc22a2, Slc22a3, Slc29a4, Slc39a8, Sod1, Sod2, Sod3, Srxn1, Sucla2, Suclg1, Tp53inp1, Tpo, Tst, Txn1, Txndc2, Txnrd1, Txnrd2,
Txnrd3, Ubiad1
